Organism: Dictyostelium discoideum
Source: Gene Ontology annotations
Aspect: molecular function
Evidence codes: IBA biological aspect of ancestor; IEA electronic annotation; ISS sequence or structural similarity

Genes annotated directly (1):
- haao: enables, IEA; ISS; IBA

GO term: 3-hydroxyanthranilate 3,4-dioxygenase activity
Catalysis of the reaction: 3-hydroxyanthranilate + O2 = cis,cis-2-amino-3-(3-oxoprop-1-enyl)but-2-enedioate + H+.
Identifier: GO:0000334
Parent terms: is a oxidoreductase activity, acting on single donors with incorporation of molecular oxygen, incorporation of two atoms of oxygen
